GO term: cellular response to retinoic acid
Species: Sus scrofa
Database: Gene Ontology annotations
Description: Any process that results in a change in state or activity of a cell (in terms of movement, secretion, enzyme production, gene expression, etc.) as a result of a retinoic acid stimulus.
Identifier: GO:0071300
Synonyms: cellular response to vitamin A acid
Parent terms: is a response to retinoic acid; is a cellular response to lipid; is a cellular response to oxygen-containing compound
Aspect: biological process
Evidence codes: IBA biological aspect of ancestor; IEA electronic annotation; ISS sequence or structural similarity

Genes annotated directly (4):
- AQP1 (aquaporin 1): involved in, IEA; ISS
- BRINP2 (BMP/retinoic acid inducible neural specific 2): involved in, IBA; IEA
- BRINP3 (BMP/retinoic acid inducible neural specific 3): involved in, IBA
- BRINP1 (BMP/retinoic acid inducible neural specific 1): involved in, IBA; IEA

Genes annotated directly: involved in, IEA (18):
- ABCA1 (ATP binding cassette subfamily A member 1)
- ABL2 (ABL proto-oncogene 2, non-receptor tyrosine kinase)
- ATM (ATM serine/threonine kinase)
- CREB1 (cAMP responsive element binding protein 1)
- CYP26B1 (cytochrome P450 family 26 subfamily B member 1)
- HTRA2 (HtrA serine peptidase 2)
- OSR1 (odd-skipped related transcription factor 1)
- PTK2B (protein tyrosine kinase 2 beta)
- PTK6 (protein tyrosine kinase 6)
- PTK7 (protein tyrosine kinase 7 (inactive))
- RARA (retinoic acid receptor alpha)
- RET (ret proto-oncogene)
- RXRB (retinoid X receptor beta)
- SNW1 (SNW domain containing 1)
- SOX9 (SRY-box transcription factor 9)
- STRA8 (stimulated by retinoic acid 8)
- TESC (tescalcin)
- TWF2 (twinfilin actin binding protein 2)
